Organism: Homo sapiens
Source: HGNC gene groups

Members (28):
RNVU1-4, RNVU1-6, RNVU1-26, RNVU1-15, RNVU1-32, RNVU1-29, RNVU1-27, RNVU1-33, RNVU1-31, RNVU1-20, RNVU1-34, RNVU1-24, RNVU1-28, RNVU1-14, RNVU1-3, RNVU1-2A, RNVU1-8, RNVU1-7, RNVU1-30, RNVU1-18, RNVU1-2, RNVU1-25, RNVU1-23, RNVU1-22, RNVU1-1,
RNVU1-17, RNVU1-21, RNVU1-19

Gene group: Variant U1 small nuclear RNAs (RNVU1)
References: PMID:23070852, PMID:25263988, PMID:28876172.
Identifier: HGNC group 1819
Parent terms: subgroup of Small nuclear RNAs
